Organism: Homo sapiens
Source: Harmonizome dataset HMDB Metabolites of Enzymes
Set type: metabolite
Association: protein-metabolite associations by manual literature curation
Measurement: association by literature curation

Genes (34):
APOA1, APOA4, APOA5, APOB, APOC3, APOE, CD36, CEL, CES1, CETP, CPT1A, CPT1B, CPT2, DGAT1, DGAT2, LIPA, LIPC, LIPE, LIPF, LIPG, LPL, MGLL, MOGAT1, MOGAT2, MOGAT3,
MTTP, P4HB, PLB1, PNLIP, PNLIPRP1, PNLIPRP2, PNPLA3, PNPLA4, SLC27A1

Set: TG(18:1(11Z)/24:1(15Z)/20:5(5Z,8Z,11Z,14Z,17Z))
Link: http://www.hmdb.ca/metabolites/HMDB49383
